bone tissue
Mus musculus, Alliance of Genome Resources curated wild-type expression

Identifier: EMAPA:35179
Parent terms: is a tissue; part of bone
Child terms with annotated genes: compact bone (2); endochondral bone (15); trabecular bone (15)
Aspect: anatomical structure

Genes expressed here (5):
- Col1a2 (collagen, type I, alpha 2): (TS28, RNA in situ) PMID:1879336
- Dmp1 (dentin matrix protein 1): (TS28, western) PMID:26428891
- Fam20c (FAM20C, golgi associated secretory pathway kinase): (TS28, immunohistochemistry) PMID:20644212; (TS27, immunohistochemistry) PMID:20644212; 2 more
- Mepe (matrix extracellular phosphoglycoprotein with ASARM motif (bone)): (TS28, western) PMID:26428891
- Sost (sclerostin): (TS28, knock-in reporter) PMID:23994639

Further genes annotated to more specific terms (28):
Osmr, Ift140, Col10a1, Fgf23, Fgfr2, Bglap, Ihh, Hspg2, Timp1, Ucma, Col2a1, Hoxa11, Chd9, Mgp, Tspan3, Ibsp, Cldn11, Ctsk, Slc10a7, Thbs1, Pthlh, Timp2, Clec3a, Bglap2, Runx1,
Thbs3, Ceacam1, Runx2
